Organism: Homo sapiens
Source: miEAA, NPInter mature

microRNAs (7):
hsa-miR-135b-5p hsa-miR-186-3p hsa-miR-22-3p hsa-miR-224-5p hsa-miR-371a-3p hsa-miR-384 hsa-miR-670-5p

microRNA set: NONHSAG053785
